GO term: relaxation of muscle
Species: Rattus norvegicus
Database: Gene Ontology annotations
Description: A process in which the extent of muscle contraction is reduced. Muscle relaxation can involve a number of processes including the removal of calcium from the cytoplasm to the sarcoplasmic reticulum lumen through the action of Ca2+ ATPases. In some muscles, calcium-independent pathways also play a role in muscle relaxation by decreasing the phosphorylation state of myosin light chain.
Identifier: GO:0090075
Parent terms: is a muscle system process
Child terms with annotated genes: relaxation of smooth muscle (15); relaxation of cardiac muscle (11); relaxation of skeletal muscle (5)
Aspect: biological process
Evidence codes: IEA electronic annotation

Genes annotated directly (1):
- P2ry1 (purinergic receptor P2Y1): involved in, IEA

Further genes annotated to more specific terms (28):
- AABR07005775.1
- AABR07006724.1
- Adora2b (adenosine A2B receptor)
- Atp1a1 (ATPase Na+/K+ transporting subunit alpha 1)
- Atp1a2 (ATPase Na+/K+ transporting subunit alpha 2)
- Atp1b1 (ATPase Na+/K+ transporting subunit beta 1)
- Atp2a1 (ATPase sarcoplasmic/endoplasmic reticulum Ca2+ transporting 1)
- Atp2a2 (ATPase sarcoplasmic/endoplasmic reticulum Ca2+ transporting 2)
- Bdkrb1 (bradykinin receptor B1)
- Camk2d (calcium/calmodulin-dependent protein kinase II delta)
- Gsn (gelsolin)
- Gucy1a1 (guanylate cyclase 1 soluble subunit alpha 1)
- Ins2 (insulin 2)
- Irag1 (inositol 1,4,5-triphosphate receptor associated 1)
- Kcnj2 (potassium inwardly-rectifying channel, subfamily J, member 2)
- Kcnma1 (potassium calcium-activated channel subfamily M alpha 1)
- Mir153 (microRNA 153)
- P2rx4 (purinergic receptor P2X 4)
- Pde5a (phosphodiesterase 5A)
- Pgr (progesterone receptor)
- Pik3ca (phosphatidylinositol-4,5-bisphosphate 3-kinase, catalytic subunit alpha)
- Prkg1 (protein kinase cGMP-dependent 1)
- Rgs2 (regulator of G-protein signaling 2)
- Slc8a1 (solute carrier family 8 member A1)
- Sod1 (superoxide dismutase 1)
- Tnni2 (troponin I2, fast skeletal type)
- Trpc1 (transient receptor potential cation channel, subfamily C, member 1)
- Trpv4 (transient receptor potential cation channel, subfamily V, member 4)
